Organism: Sus scrofa
Source: Gene Ontology annotations
Aspect: biological process
Evidence codes: IBA biological aspect of ancestor; IEA electronic annotation

Genes annotated directly (3):
- LOC102168060: involved in, IBA
- RBP4: involved in, IBA
- STRA6: involved in, IBA; IEA

GO term: retinol transport
The directed movement of retinol into, out of or within a cell, or between cells, by means of some agent such as a transporter or pore. Retinol is vitamin A1, 2,6,6-trimethyl-1-(9'-hydroxy-3',7'-dimethylnona-1',3',5',7'-tetraenyl)cyclohex-1-ene, one of the three components that makes up vitamin A.
Identifier: GO:0034633
Synonyms: vitamin A1 transport
Parent terms: is a organic hydroxy compound transport; is a terpenoid transport
